# telomeric loop disassembly

Organism: Drosophila melanogaster
Source: Gene Ontology annotations
Aspect: biological process
Evidence codes: IBA biological aspect of ancestor

The telomere maintenance process in which telomeric loops are disassembled to permit efficient telomere replication.

Genes annotated directly (1):
- Rtel1 (Regulator of telomere elongation helicase 1): involved in, IBA

Identifier: GO:0090657
Synonyms: T loop disassembly; t-loop disassembly
Parent terms: is a telomere maintenance
